# 2'-deoxyadenosine deaminase activity

Organism: Xenopus laevis
Source: Gene Ontology annotations
Aspect: molecular function
Evidence codes: IEA electronic annotation

Catalysis of the reaction: 2'-deoxyadenosine + H+ + H2O = 2'-deoxyinosine + NH4+.

Genes annotated directly (1):
- ada.S (adenosine deaminase S homeolog): enables, IEA

Identifier: GO:0046936
Synonyms: deoxyadenosine deaminase reaction
Parent terms: is a hydrolase activity, acting on carbon-nitrogen (but not peptide) bonds, in cyclic amidines; is a deaminase activity
